Proximal myopathy with extrapyramidal signs
Homo sapiens, Orphanet rare diseases and associated genes

Proximal myopathy with extrapyramidal signs is a rare, hereditary non-dystrophic myopathy characterized by proximal muscle weakness, delayed motor development, learning difficulties, and progressive extrapyramidal motor signs including chorea, dystonia and tremor. Variable additional features have been reported - ataxia, microcephaly, ophthalmoplegia, ptosis, and optic atrophy.

Identifier: ORPHA:401768
Parent terms: is a Non-dystrophic myopathy; is a Genetic neurodegenerative disease; is a Miscellaneous movement disorder due to genetic neurodegenerative disease; is a Rare syndromic intellectual disability without multiple congenital anomalies/dysmorphic syndrome; is a Miscellaneous movement disorder due to neurodegenerative disease; is a Rare neurodegenerative disease

Associated genes (1):
- MICU1 (mitochondrial calcium uptake 1): disease-causing germline mutation(s) (loss of function), PMID:24336167
